Set: ZNF587 human tf ARCHS4 coexpression
Species: Homo sapiens
Database: Enrichr library ARCHS4 TFs Coexp
Set type: genes whose expression correlates most with the named gene across public RNA-seq samples
Resource: http://amp.pharm.mssm.edu/archs4

Genes (299):
AACS, ABCC9, AC073065.3, AC083899.1, AC110926.4, ACBD7, ACOT11, ADAMTS4, ADAMTSL3, AGO3, AKR1B15, ALG11, ANKRD36B, AP005901.1, AP1S3, AP4S1, ARID1B, ARIH1, ARL17A, ASB3, ASPA, ASTN2, ATP10B, ATP9B, ATXN3,
BLOC1S6, BTBD9, C15orf40, C2CD3, C2orf81, C2orf92, C4orf36, C5AR2, CA5A, CATSPER2, CCDC122, CCDC125, CCDC30, CCNB3P1, CDKL5, CEP43, CFAP54, CFAP69, CFAP97D1, CFLAR, CHAF1B, CHST12, CLN5, CMB9-22P13.1, CNKSR3,
CSPG4P12, CYB5R5, CYP3A5, CYSLTR1, DCUN1D4, DDX50P1, DISP2, DMAC2L, DNAL1, EFCAB11, EFCAB12, ENOSF1, EXOSC6, F2RL3, FAM221A, FAM228B, FAM241A, FARP1, FBXL20, FBXO48, FOXL2NB, FRK, FSIP2, FTO, GABPB2,
GALR1, GEMIN6, GK5, GOSR1, GTF2IRD2, HCAR1, HELB, HERC2P5, HERC2P8, HINFP, HLA-DQA1, HNRNPA1P54, HOOK3, HOXA1, HTN1, HYKK, IBA57, INPP5B, INTS6, INTU, IRGQ, IZUMO2, KAT7, KCNE4, KCNG4,
KCNK6, KCTD19, KIAA1328, KIF3A, KIF6, KIR3DX1, KPNA5, KRT223P, LCLAT1, LINC02210, LPP, LRIG2, LRRC57, LYRM4, MAPKAPK5, MAS1, MBD5, MCF2L2, MDM4, MEIS2, METTL21A, METTL2B, MIPOL1, MMS22L, MORC4,
MORN3, MPLKIP, MPV17L, MSH5, MTO1, MTRFR, MYLK3, N4BP2L2, NDUFV3, NEDD4, NOPCHAP1, NPFFR1, NUGGC, NYAP2, ODF2L, OLA1P3, ONECUT3, OPA3, OPHN1, ORAI2, ORC4, PAAF1, PARP15, PCBD2, PCDHA10,
PCDHA4, PCDHGA6, PCSK7, PDE4C, PDZD7, PEAK1, PEX26, PGBD4, PHC3, PITX2, PKD1L2, PLCXD1, PLEKHA5, PLEKHM1P1, POLR2J3, PPP1R2P6, PROSER3, PUS7L, RAD51D, RASEF, RASGRP3, RBM28, REV3L, RILPL1, RNF115,
RNFT2, RP11-10O17.1, RP11-111M22.2, RP11-124L9.2, RP11-153I24.5, RP11-229P13.2, RP11-286N22.8, RP11-2I17.1, RP11-307A17.2, RP11-346I3.2, RP11-484L7.2, RP11-578F21.1, RP11-69M1.3, RP5-1000K24.2, RPAP2, RPP14, RPS6KA5, RSKR, SACK1F, SBF2, SCAI, SCAND2P, SERINC5, SFT2D2, SFXN2,
SHISA9, SLC25A16, SLC27A5, SLC35A3, SLC35E3, SLC60A2, SLC9A4, SMAD2, SMG1, SPACA6, SPATA6L, SPINK9, SPIRE2, SPRYD4, SSTR2, ST3GAL2, STXBP6, SULT1B1, SULT1C2, SUZ12P1, TAF8, TBC1D8B, TCEANC2, TIGD1, TLCD2,
TMC2, TMEM116, TMEM182, TMEM192, TMEM212, TMEM213, TNRC6B, TOGARAM2, TOR1AIP2, TRIM73, TSLIG3C, TSPAN10, TTC39B, TTC7B, TUT4, UBN2, USHBP1, USP8, VPS13B, WDPCP, WTIP, XKR9, XPNPEP3, YIPF4, ZBTB25,
ZBTB37, ZBTB8A, ZBTB8B, ZC3H11D, ZDHHC15, ZNF101, ZNF121, ZNF26, ZNF264, ZNF273, ZNF283, ZNF320, ZNF347, ZNF37A, ZNF37BP, ZNF382, ZNF383, ZNF397, ZNF417, ZNF431, ZNF445, ZNF493, ZNF506, ZNF519, ZNF527,
ZNF544, ZNF554, ZNF556, ZNF562, ZNF621, ZNF665, ZNF70, ZNF713, ZNF714, ZNF766, ZNF774, ZNF785, ZNF788P, ZNF791, ZNF793, ZNF8, ZNF814, ZNF829, ZNF844, ZNF850, ZNF891, ZNF969P, ZNF99, ZSCAN30
